MAP3K1 (mitogen-activated protein kinase kinase kinase 1)
Homo sapiens, KEA3, prePPI library

Content: binding partners predicted by PrePPI

Interacting proteins (1091):
STK40 BCAR1 SNCAIP MAP3K8 CLASP1 FKBP4 MAP3K9 THOC3 HSPBP1 APPL1 RPL7 PINK1 SHROOM1 UFD1 UBE2D3 CCNG1 TUBB JARID2 STAM DCUN1D1 RHOQ NBR1 ATR CSNK2A3 STK26
LYN UACA TTN PPIA HBS1L LRRK2 SIK1 ERCC8 PXK LIMA1 SPTAN1 MTOR DCAF7 CDC42BPG CDKN2B IBTK KSR1 UBE2B RHOA KRAS FMN1 LATS1 CLU ARRB2 FKBP1A
ACVR2A TSC22D3 COBLL1 CD28 BTK SBK1 CASP3 MATK UBE2G1 LTBP2 NOTCH2 BRAF STK4 NF2 RPS9 CDC34 ULK1 TGFBR1 YES1 TAF2 MAP3K19 LIG4 TERF2 USP28 PRKCZ
BMP4 ARAP1 TRIO PRKG2 CSNK2A2 PLK1 CTR9 EIF2AK3 BAX MAP3K7 SMAD4 DDR2 STK3 MAP4K2 RNF41 UBE2V2 CAMTA2 SIAH1 PDPK1 BDKRB2 TSSK6 TOM1L2 ABTB2 MAPRE3 DMPK
RPL30 CAMK2A DAP3 WNT5A UBE4B TYK2 RAD51AP1 PLEK MARS1 DSTYK CORO1A CERT1 ROR1 UBE2D1 DNAJA3 RASA1 CCDC88C PRKD2 TRPV4 PAK3 DOCK7 GSTP1 CAPZA1 RBL1 YWHAG
CCNF SLK RAC1 AKTIP FGFR3 RIPK2 PSEN1 RAB3IL1 MALT1 LAMTOR5 HSPA1L PIM2 TRAF5 AIDA EP300 SNRK ARPC5 CD74 CCNY PSMD4 APC EML4 PRKACG AMFR INF2
NOD1 CARD14 NTRK1 MAP2K7 TRIM5 ESR1 MERTK P4HA1 PIK3R1 SRF CCL11 HS3ST5 NCK1 MAMDC2 ILK SMG1 CALCOCO2 UBE3C BRCA1 PIK3R4 GALNT1 PRKAA2 FGFR1 EPHA2 WEE1
NPAS4 ULK2 RPS27L DIAPH1 CUEDC1 ERN1 IKZF2 PRKCA VRK1 SRPK2 WDR48 DCAF10 TNK1 DNM1L MARK2 PRKACB SPTBN4 GNAI2 TAB2 USP39 MTPN G2E3 SMARCA2 FCER1A RNF20
ABL2 SHROOM2 CCL2 MAST1 PRKAR2A SIK2 TFAP4 USP7 CDKL1 TUBB2B NEK1 LMTK3 HECTD1 SFN STK38 CDK13 POMK APOBEC3F SPTBN2 HADHA TRIM21 VRK2 MAPK7 IFNAR1 KCNMA1
FKBP5 CCNA2 UBE2W NUAK2 CDC37 FMO1 ADNP DYRK2 CDC42EP2 VIL1 ROCK2 GIT2 PRKAR1B HIPK3 LRSAM1 PKN3 AIFM1 TSSK3 FBXO4 ITGA2 CASP1 TP73 MINDY3 XPO1 FLNB
PPIL2 CSNK2A1 ATXN3 THOC2 NLK PRPF19 FLNA MAP4 MAPRE1 CASP8 ABL1 TRPM7 USP36 ZDHHC13 OTUD7B TRAF3 ACTR3 IKBKG SUMO2 HNRNPM UBE2L6 TRIM23 DLG1 FBXW7 HSPA9
MAPKBP1 IRS4 NIPBL BCCIP DCLK1 CXXC5 YWHAZ AGAP5 TRAF4 GADD45G SLC1A5 APOBEC3G LIMK2 CCT3 MAP1B SPART TNFSF10 ERBB2 GLUD1 CLK1 SLC12A2 CCNT1 IFI6 BTRC MAP2K2
JAK1 CLINT1 IFNG MAP3K3 EPHB6 IKBKE LLGL2 EPB41L5 SP1 NOP2 BMPR1B MAPK10 RNF144B MBIP MID1 TUBB6 SMAD7 MUL1 GAK IRAK2 CDK2 EPHB2 ITCH STK36 HIPK1
SUMO1 TRAF2 SORBS1 IRS2 HIP1 MYLK2 DTL NEK6 JUN TPR NPLOC4 CREB1 BCOR EPB41 ZDHHC17 CLK3 MYO3A GLIS3 CDK8 RFXANK TAF1 HOXA13 YWHAH EDN1 BAMBI
UBC GNAT2 DAPK1 STRADB MAP3K1 SDC4 ZFAND3 RAPGEF3 HGS ARPC1A UBE2L3 CAMK1 UBOX5 SOCS3 LGALS3BP MAPT RPS6KA5 MAPK6 CALD1 RND3 MAP2K4 STK39 ANKRD17 PRKCE NOTCH3
DICER1 MAP3K10 GRM1 AKT1 FGD4 TCP1 ADD1 RPLP2 SH2D3A MAP3K4 VIM AKT2 TRAF6 PDPK2P BAG2 DCUN1D2 EEF1A2 PRKCG CDK16 LCP1 TP53 JMY PTK2B MIER1 ATF1
EZR SLC25A6 PRKCQ LEMD3 ULK4 DDB1 HSP90AA1 CAMK1D CDK5 CDK7 CFLAR WNT11 CSNK1D CNKSR3 PARD6B PKIB CSDE1 CCL5 PKIG CDKL5 MAP4K5 ANAPC4 PRKCB HTATSF1 ATL2
MAPK15 CDC42BPA UBAP1 NR2C2 GRK4 TMSB4Y INPP5J SIK3 STUB1 RIPK1 PPP1R13B TUBB8 BMPR2 MAP4K3 RAD23A PIM3 MAPKAPK3 MIF TBK1 RPL10A HMGB1 NEK9 TACR1 PRKD3 PSMD10
SMURF2 NEDD9 PAK4 IKBKB STK32A UFM1 PAK2 CILK1 FAM184A HADHB NHLRC1 DMTN TRIM13 CCNG2 SNX6 CCT6A TRIB1 APEX2 RPS23 RPS6KA3 ACVRL1 FES CAPZA2 STK10 CAPG
CSNK2B GNA13 FRMPD4 APOBEC1 EPB41L4A USP9X BAP1 BBS2 DAPK2 MAST3 TPM1 GABPA ACTR3C PRKCH MORC3 NPR1 ACTN4 MYLK3 TGFBR2 NUMB GRK3 UBE2K RPS6KB1 EGFR XRCC4
RPS27 PRKG1 TGFBR3 MYC RBBP6 IL6ST HSPA6 CD40 TAOK1 MAP3K12 LNX1 ACAP2 DLC1 IMPACT NEK3 UBR2 ERCC6 ACVR1C TLK1 UBASH3B MAPK1 DHX9 CSNK1G1 RNF11 CSNK1A1
TRIM24 SCYL3 SPTBN1 USF1 TRIB3 GABPB2 TBC1D31 STK25 NEK5 PRKDC RPS6KC1 CAPZA3 EPPK1 RPL13 ACVR2B AVIL RPS11 NFKBIA MDFIC GSN CD27 CLASP2 SNRPF CHAF1B BCL3
RPL35 ARRB1 UBE2D2 TLR6 PDGFRB VILL RCN2 FASN BIRC7 VRK3 LATS2 CLK2 ARPC1B IRAK4 PSRC1 STK16 MAPK9 USF2 MAP3K2 AURKA ANKRD44 ASCC2 RPS13 NEK4 KRT36
BCL9 EHMT1 CAV1 ITPR3 TAB1 UBXN7 RNF114 SGK3 RICTOR SLC25A5 SCYL2 WDTC1 MAP2K1 ACTN1 GAS7 TBCK MYLIP CSNK1E TCF7L2 FLT3 ADORA1 MARK4 IRS1 TNKS PSIP1
NEBL ARHGAP4 JAK2 CHUK CDK11A WDR33 WDR44 ITK TLK2 CELF1 MAP2K3 JAK3 DAXX HDAC2 ATG16L1 LEF1 RPS6KA6 AHR MELK ANKRD54 TESK2 GALNT3 SST KALRN BUB1
RDX UBE2D4 DGKZ CTNNB1 PSKH1 UBE2E1 HSPA8 CUL3 PKIA NIM1K DBNL KDR DYRK1A WDR11 GNAI3 ARHGEF18 EIF2S1 TEX14 HSPA5 PRKCD TRIM33 PKN2 GRK6 MYH10 MAP2K5
TERF1 PPP1R12A IFNB1 SH3RF1 MAPK8 RBM15 UBE2N NKX2-5 EIF2AK2 PRKAA1 TNKS2 PEAK1 PRKAR1A MAP2K6 ATM GPR65 PIK3CB GADD45B UHMK1 CBLL1 CSNK1G2 RIPK3 MAPK3 HACD3 TNFAIP1
NEK11 RB1 CCL24 GRK5 MEF2C USP34 CAMK2G GRIPAP1 GNAQ MAST4 STK32B CAMKK1 RPL4 DZIP3 TAF11 TSG101 CDKN2C OGA PRAG1 BUB1B BMPR1A UBP1 LAMB1 PROX1 BAG5
RAF1 SMURF1 NEK2 OXSR1 TXK DCLK3 MKNK1 PLEKHB2 CIT BCL2 FLT1 KANK1 GNA12 RNF141 DDB2 MAP3K14 HCLS1 ADD2 NCOR1 CAMK1G TTK YWHAE SPTB STK38L FGF2
IGF1R RUVBL2 TUBA1A PTK2 MAP3K5 ANXA7 UBB TEK TNFRSF19 UBAC1 FOXO1 NFKB1 MAP3K21 RPL37A RPS16 ALK AMOT TOP2A PAK5 TARDBP FRS2 FKBP6 DUSP10 NEK7 PDCD4
PARD6A TIMM50 DVL2 CDC42 ARHGAP5 VAPB THOC1 BIRC3 PDGFRA CRTC1 NBN RB1CC1 PML DNAAF2 NPHP1 TNK2 PAK1 ARHGEF6 CEP85 SYNPO PLK4 RCHY1 NUCLEOLIN MDFI WWP2
ZFAND5 CTCF PLK3 YWHAB THRA CCNT2 NFIA KIT RBL2 PHKG2 BID CAPRIN1 SETD2 TOM1 RPL14 BCL2L1 TNFRSF11A CLK4 ARHGAP26 FBXO45 EPHA1 PRKAB2 CDK14 MARK3 GLI3
SOCS1 MADD MAST2 FSCN1 DAPK3 FEM1A PHIP CUL5 BARD1 GRB2 PDIK1L RPS6KA2 RPL10 PAK6 IRAK1 MAP4K1 ABI1 DTX1 CCT5 TBL1X FAF1 PPARGC1A MIB1 RPL18 PRKD1
CHD7 ATF7IP DCAF13 LTBP4 CDK5R1 MYCBP2 CXCL8 GNAT1 ARIH2 PRKAG2 UBE2I MIB2 STK33 SRSF1 CSNK1G3 RPL35A NOTCH1 CCL3 HDAC6 STK24 ABI2 RSF1 CPAP BIRC2 PAN3
HDAC1 TSC2 GEMIN4 STK35 DENND6B RAD18 MINK1 BIRC6 RPS8 STAM2 TSC22D4 ERCC4 MAPK8IP3 TRIM32 CAD WWP1 MDM2 NRBP1 NFYC CCDC88A ZAP70 NOP56 LNX2 MASTL DNAJA1
ADAM17 NCK2 AR IRAK3 ACTG1 CDC42EP5 RPS14 FAF2 MAP2 CCT4 TRIOBP RNF4 PACSIN1 STK31 KAT5 CAMK4 NEDD4 LYST RNF126 SKIL AKT3 SH2D3C SPTBN5 MAPKAPK5 PLEKHA1
FER NUAK1 UBE2V1 GABPB1 TSC1 RPS6KL1 CD44 NFKBIB PRKX AXIN1 AQP2 STAT3 FYN SMAD3 CDK1 PRKAG1 SH3D19 TNIK ODF2 PRKN PRP4K FUT8 GRK1 PHKG1 SYNJ1
NR4A1 WASL GGA2 MAPK8IP2 F2R GGCT GSK3A TRPA1 CDKN2A SORBS3 TAOK3 TAOK2 GSK3B CDK12 CXCR4 CDK9 STK17B HMGB2 AGT EPN1 PIM1 CCNI CCND2 ARHGAP6 CCT8
CD2AP ALMS1 CCND3 RBCK1 CDK17 POU2F3 CDKL3 PRKAR2B OS9 ROCK1 UCHL5 CDK6 TIE1 MAP3K13 CRKL KISS1R ARHGEF2 CAMK2B SLIT2 DNAJB2 P2RX7 INSR CASP7 ERBB4 TP53RK
TPPP TLR3 SCAP RPLP0P6 CCL26 FGFR2 HUWE1 MAP4K4 HSP90AB1 HIPK2 FEM1B NTRK3 DNAJB6 MYO1D CHFR SPTA1 RET ECSIT GRK2 ACVR1B RYK PTPN11 YWHAQ PLK2 KATNB1
TNIP1 LMTK1 EGF HHEX CAMK2D RNF6 PYGO2 H4C16 ERBB3 CCNB1 CCND1 PRKACA MAP3K20 CBLC ULK3 HSPH1 RPL24 RABEP2 DYRK1B NKX2-1 LTBP3 NEK10 CDKL2 LRRK1 CCNE2
PTK6 PKN1 SHC1 ARPC2 FRAT1 EIF2AK1 VAV3 CRK ROR2 EGFLAM LAX1 ZFYVE9 GATA2 SIRT1 FBXW11 CDC42BPB LIMK1 TNF SRC TRIB2 MKNK2 AAK1 CRELD1 AMHR2 ADAM9
ARF6 MAPK8IP1 NR5A2 RAD21 ZEB2 PRKAB1 ACVR1 ZFYVE16 WNK1 INSRR ANKRD49 SYK MAPKAPK2 ILRUN LMTK2 ICOSLG TARBP2 STRADA MED1 MAP3K6 STMN2 CASK CHEK1 TUBB4A MAP3K11
RPS4X ABI3 STK11 RPS6 EPHB1 NFKBID UBQLN1 SP100 CCDC69 PRKCI CAMKK2 SSR4 TBL1XR1 RNF217 ESPN RPL3
